Organism: Caenorhabditis elegans
Source: WormEnrichr library Phenotypes WormBase 2018
Set type: genes associated with a phenotype

Genes (89):
- abi-1 (SH3 domain-containing protein)
- acox-1.1 (Acyl-coenzyme A oxidase acox-1.1)
- alg-1 (Protein argonaute-1)
- alh-4 (Aldehyde dehydrogenase)
- atp-4 (ATP synthase-coupling factor 6, mitochondrial)
- bli-5 (Kunitz-type protein bli-5)
- C05G5.7 (uncharacterized protein)
- C52E4.12 (Essential MCU regulator, mitochondrial)
- C52E4.7 (Histidine kinase)
- cct-5 (T-complex protein 1 subunit epsilon)
- cdt-1 (CDT1 Geminin-binding domain-containing protein)
- ceh-20 (Homeobox protein ceh-20)
- cgh-1 (ATP-dependent RNA helicase cgh-1)
- chc-1 (putative clathrin heavy chain 1)
- copb-1 (Coatomer subunit beta)
- copz-1 (putative coatomer subunit zeta)
- cua-1 (P-type Cu(+) transporter)
- cyk-1 (WAPL domain-containing protein)
- cyl-1 (Cyclin L homolog cyl-1)
- daf-18 (Phosphatidylinositol 3,4,5-trisphosphate 3-phosphatase and dual-specificity protein phosphatase daf-18)
- eat-16 (RGS domain-containing protein;Regulator of G-protein signaling 7)
- ell-1 (OCEL domain-containing protein)
- elt-1 (GATA-type domain-containing protein;Transcription factor elt-1)
- emb-9 (Collagen alpha-1(IV) chain)
- F35H10.5 (Centromere protein X)
- gbf-1 (Golgi-specific brefeldin A-resistance guanine nucleotide exchange factor 1 homolog)
- gcy-33 (Soluble guanylate cyclase gcy-33;guanylate cyclase)
- gfi-2 (ANK_REP_REGION domain-containing protein)
- gip-2 (Gamma-tubulin interacting protein 2)
- ham-3 (SWI/SNF chromatin-remodeling accessory subunit 1)
- hbl-1 (C2H2-type domain-containing protein;Hunchback-like protein)
- hel-1 (Spliceosome RNA helicase DDX39B homolog)
- hpo-8 (Very-long-chain (3R)-3-hydroxyacyl-CoA dehydratase hpo-8)
- hsf-1 (Heat shock transcription factor hsf-1)
- ifb-1 (Intermediate filament protein ifb-1)
- ifc-2 (IF rod domain-containing protein;Intermediate Filament, C;Intermediate filament protein ifc-2)
- K10G9.2 (Bestrophin homolog)
- lam-2 (Laminin-like protein lam-2)
- let-504 (NF-kappa-B-activating protein C-terminal domain-containing protein)
- let-7 (ncRNA)
- let-70 (Ubiquitin-conjugating enzyme E2 2)
- let-711 (CCR4-NOT transcription complex subunit let-711)
- let-767 (Very-long-chain 3-oxooacyl-coA reductase let-767)
- let-805 (Fibronectin type-III domain-containing protein;SHOCT domain-containing protein)
- lgc-54 (Ligand-Gated ion Channel)
- lin-41 (Protein lin-41)
- lsm-1 (U6 snRNA-associated Sm-like protein LSm1)
- lsm-3 (U6 snRNA-associated Sm-like protein LSm3)
- mca-3 (Calcium-transporting ATPase)
- mdt-15 (Mediator of RNA polymerase II transcription subunit 15)
- mel-28 (Protein mel-28)
- mgrn-1 (RING-type E3 ubiquitin transferase)
- mig-6 (Papilin)
- moc-5 (GTP 3',8-cyclase)
- mup-4 (Transmembrane matrix receptor MUP-4)
- nhr-67 (Nuclear hormone receptor family member nhr-67)
- noca-1 (Non-centrosomal microtubule array protein 1)
- ntl-2.1 (NOT2/NOT3/NOT5 C-terminal domain-containing protein)
- nxf-1 (Nuclear RNA export factor 1)
- pat-3 (Integrin beta pat-3)
- pat-6 (Paralyzed arrest at two-fold protein 6)
- pcf-11 (CID domain-containing protein;Polyadenylation and cleavage factor homolog 11)
- pes-8 (Patterned Expression Site)
- plk-1 (Serine/threonine-protein kinase plk-1)
- pqn-41 (Polyglutamine-repeat protein pqn-41)
- ptrn-1 (Patronin (microtubule-binding protein) homolog)
- rab-1 (RAB family)
- rbx-1 (RING-box protein 1)
- rnr-2 (Ribonucleoside-diphosphate reductase small chain)
- rpb-2 (DNA-directed RNA polymerase II subunit RPB2)
- rpn-11 (26S proteasome non-ATPase regulatory subunit 14)
- rpn-6.1 (putative 26S proteasome regulatory subunit rpn-6.1)
- rps-9 (Small ribosomal subunit protein uS4)
- sacy-1 (RNA helicase)
- sdc-2 (Sex determination and dosage compensation protein sdc-2)
- sftb-1 (Splicing factor 3B subunit 1 domain-containing protein)
- sluh-7 (Pre-mRNA-splicing factor SLU7)
- smc-3 (Structural maintenance of chromosomes protein 3)
- sur-2 (Mediator of RNA polymerase II transcription subunit 23)
- swd-2.2 (WD_REPEATS_REGION domain-containing protein)
- tag-335 (Mannose-1-phosphate guanylyltransferase catalytic subunit beta)
- tif-1A (RNA polymerase I-specific transcription initiation factor tif-1A)
- uba-1 (E1 ubiquitin-activating enzyme)
- ubc-12 (NEDD8-conjugating enzyme ubc-12)
- unc-112 (Protein unc-112)
- unc-40 (Netrin receptor unc-40)
- unc-52 (Basement membrane proteoglycan;Basement membrane-specific heparan sulfate proteoglycan core protein;Ig-like domain-containing protein)
- vha-12 (V-type proton ATPase subunit B 1)
- vps-24 (Charged multivesicular body protein 3)

Gene list: adult lethal WBPhenotype:0000060
